SELENBP1
Homo sapiens, miEAA, miRTarBase mature

microRNAs (4):
hsa-miR-26b-5p, hsa-miR-92a-3p, hsa-miR-20a-5p, hsa-miR-335-5p
